meiotic DNA double-strand break formation
Rattus norvegicus, Gene Ontology annotations

The cell cycle process in which double-strand breaks are generated at defined hotspots throughout the genome during meiosis I. This results in the initiation of meiotic recombination.

Identifier: GO:0042138
Parent terms: is a DNA metabolic process; is a meiosis I cell cycle process
Child terms with annotated genes: meiotic DNA double-strand break formation involved in reciprocal meiotic recombination (1)
Aspect: biological process
Evidence codes: IBA biological aspect of ancestor; IEA electronic annotation; ISO sequence orthology; ISS sequence or structural similarity

Genes annotated directly (4):
- Mre11 (MRE11 double strand break repair nuclease): involved in, IBA
- Hormad1 (HORMA domain containing 1): involved in, ISS; IEA; ISO
- Rec114 (REC114 meiotic recombination protein): involved in, ISO
- Uchl3 (ubiquitin C-terminal hydrolase L3): involved in, ISS

Genes annotated directly: involved in, IEA; IBA; ISO (4):
Spo11 Mei4 Iho1 Top6bl

Further genes annotated to more specific terms (1):
- Ankrd31 (ankyrin repeat domain 31)
